Organism: Caenorhabditis elegans
Source: miRecords validated targets

Validated targets (2):
- mdl-1 (Mad-like protein 1): PMID 20091141
- ptc-1 (Protein patched homolog 1;SSD domain-containing protein): PMID 20091141

microRNA: cel-miR-65
